# abnormal renal transport

Organism: Mus musculus (genes given as human orthologs)
Source: Harmonizome dataset MPO Gene-Phenotype Associations
Set type: phenotype
Association: gene-phenotype associations from phenotyping studies of knockout mice
Measurement: association by various assays depending on phenotype

any anomaly of the directed movement of substances through the kidney (Mammalian Phenotype Ontology, MP_0011417)

Genes (20):
- ADCY6 (adenylate cyclase 6)
- AKR1B1 (aldo-keto reductase family 1 member B)
- AQP1 (aquaporin 1 (Colton blood group))
- AQP3 (aquaporin 3 (Gill blood group))
- AQP4 (aquaporin 4)
- ATP6V1B1 (ATPase H+ transporting V1 subunit B1)
- CLCN5 (Cl-/H+ antiporter 5)
- CLDN2 (claudin 2)
- CLTRN (collectrin, amino acid transport regulator)
- CYP4A11 (cytochrome P450 family 4 subfamily A member 11)
- NOS1 (nitric oxide synthase 1)
- NPPA (natriuretic peptide A)
- NR3C2 (nuclear receptor subfamily 3 group C member 2)
- SGK1 (serum/glucocorticoid regulated kinase 1)
- SLC12A1 (solute carrier family 12 member 1)
- SLC12A3 (solute carrier family 12 member 3)
- SLC14A2 (solute carrier family 14 member 2)
- SLC6A18 (solute carrier family 6 member 18)
- SLC6A19 (solute carrier family 6 member 19)
- SLC9A3 (solute carrier family 9 member A3)

Link: http://www.informatics.jax.org/searches/Phat.cgi?id=MP:0011417
